Organism: Homo sapiens
Source: Enrichr library DisGeNET
Set type: genes associated with a disease
Resource: https://www.disgenet.org

Genes (9):
- AKR1C4 (aldo-keto reductase family 1 member C4)
- DBH (dopamine beta-hydroxylase)
- HSD3B2 (hydroxy-delta-5-steroid dehydrogenase, 3 beta- and steroid delta-isomerase 2)
- KRT7 (keratin 7)
- SCLY (selenocysteine lyase)
- SLC6A4 (solute carrier family 6 member 4)
- SRD5A1 (steroid 5 alpha-reductase 1)
- SULT2A1 (sulfotransferase family 2A member 1)
- TAL1 (TAL bHLH transcription factor 1, erythroid differentiation factor)

Gene set: Paranoid ideation
